Disease: primary pigmented nodular adrenocortical disease 1
Species: Homo sapiens
Database: Alliance of Genome Resources disease annotations
Description: A primary pigmented nodular adrenocortical disease that has material basis in heterozygous mutation in the PRKAR1A gene on chromosome 17q24.2.
Identifier: DOID:0070546
Synonyms: adrenal Cushing syndrome, due to PPNAD1; Adrenocortical Nodular Dysplasia, Primary; Pigmented Micronodular Adrenocortical Disease, Primary, 1; PPNAD1
Parent terms: is a autosomal dominant disease; is a primary pigmented nodular adrenocortical disease
Evidence codes: IAGP association of genotype and phenotype

Associated genes (1):
- PRKAR1A (protein kinase cAMP-dependent type I regulatory subunit alpha): implicated, IAGP
